Organism: Arabidopsis thaliana
Source: Gene Ontology annotations
Aspect: cellular component
Evidence codes: IDA direct assay

Genes annotated directly (2):
- FH4 (formin homologue 4): colocalizes with, IDA PMID:29937351
- FKBP15-2 (FK506- and rapamycin-binding protein 15 kD-2): colocalizes with, IDA PMID:29864524

GO term: haustorium
A projection from a cell or tissue that penetrates the host's cell wall and invaginates the host cell membrane.
Identifier: GO:0085035
Parent terms: is a cell projection
